Organism: Homo sapiens
Source: Harmonizome dataset GeneRIF Biological Term Annotations
Set type: biological term
Association: gene-biological term associations from literature-supported statements describing functions of genes
Measurement: association by literature curation

Genes (18):
BUB1B, CSNK1E, DACT1, DCDC2, DDX3X, DVL1, DVL1P1, DVL2, DVL3, FZD5, LRP6, RAB8A, SCYL2, SIRT1, TP53, WNT3A, WNT5A, YWHAB

Set: dishevelled
